Organism: Homo sapiens
Source: Harmonizome dataset DGIdb Drug Targets 2026
Set type: drug
Association: protein-drug associations by data aggregation and curation
Measurement: association by data aggregation

Genes (9):
- P2RX7 (purinergic receptor P2X 7)
- HRH1 (histamine receptor H1)
- THPO (thrombopoietin)
- CYP2C9 (cytochrome P450 family 2 subfamily C member 9)
- CYP1A2 (cytochrome P450 family 1 subfamily A member 2)
- CYP2D6 (cytochrome P450 family 2 subfamily D member 6 (gene/pseudogene))
- TP53 (tumor protein p53)
- CYP2C19 (cytochrome P450 family 2 subfamily C member 19)
- CYP3A4 (cytochrome P450 family 3 subfamily A member 4)

Gene set: CLEMASTINE
2-[(2R)-1-Methylpyrrolidin-2-yl]ethanol in which the hydrogen of the hydroxy group is substituted by a 1-(4-chlorophenyl)-1-phenylethyl group (R configuration). An antihistamine with antimuscarinic and moderate sedative properties, it is used as its fumarate salt for the symptomatic relief of allergic conditions such as rhinitis, urticaria, conjunctivitis and in pruritic (severe itching) skin conditions. (Chemical Entities of Biological Interest Ontology, CHEBI_3738)
Link: https://dgidb.org/results?searchType=drug&searchTerms=CLEMASTINE
